Relations of Homo sapiens RNF148 in MSigDB transcription factor motif sets, through Pathway Commons

RNF148 has its expression controlled by ATF1; ATF3; MEF2A; POU2F1.